# Cecropins (CEC)

Organism: Drosophila melanogaster
Source: FlyBase gene groups

Members (4):
- CecA1 (Cecropin A1)
- CecB (Cecropin B)
- CecC (Cecropin C)
- CecA2 (Cecropin A2)

Identifier: FBgg0001100
Parent terms: subgroup of Antimicrobial peptides (AMP)
